microRNA set: Unc80
Species: Mus musculus
Database: miEAA, miRTarBase mature

microRNAs (1):
- mmu-let-7b-5p
